microRNA set: epithelial cell differentiation involved in prostate gland development
Species: Homo sapiens
Database: miEAA, miRPathDB GO Biological process mature

microRNAs (5):
- hsa-miR-203a-3p
- hsa-miR-27a-3p
- hsa-miR-34a-5p
- hsa-miR-488-5p
- hsa-miR-6732-5p
